hsa-miR-1250
Homo sapiens, Harmonizome dataset TargetScan Predicted Conserved microRNA Targets

microRNA 1250. microRNAs (miRNAs) are short (20-24 nt) non-coding RNAs that are involved in post-transcriptional regulation of gene expression in multicellular organisms by affecting both the stability and translation of mRNAs. miRNAs are transcribed by RNA polymerase II as part of capped and polyadenylated primary transcripts (pri-miRNAs) that can be either protein-coding or non-coding. The primary transcript is cleaved by the Drosha ribonuclease III enzyme to produce an approximately 70-nt stem-loop precursor miRNA (pre-miRNA), which is further cleaved by the cytoplasmic Dicer ribonuclease to generate the mature miRNA and antisense miRNA star (miRNA*) products. The mature miRNA is incorporated into a RNA-induced silencing complex (RISC), which recognizes target mRNAs through imperfect base pairing with the miRNA and most commonly results in translational inhibition or destabilization of the target mRNA. The RefSeq represents the predicted microRNA stem-loop. [provided by RefSeq, Sep 2009] (NCBI Entrez Gene Database, 100302229)

Link: http://www.targetscan.org/cgi-bin/targetscan/vert_70/targetscan.cgi?mirg=hsa-miR-1250
Set type: microRNA
Association: target gene-microRNA associations predicted using conserved miRNA seed sequences
Measurement: association by computational motif search

Genes (7):
PANX2 IGFBP2 BSN LDLRAD2 CSNK2A1 REEP1 NDOR1
